Organism: Saccharomyces cerevisiae S288C
Source: Gene Ontology annotations
Aspect: biological process
Evidence codes: IBA biological aspect of ancestor; IEA electronic annotation

Genes annotated directly (3):
- HOG1 (mitogen-activated protein kinase HOG1): involved in, IEA; IBA
- SSK2 (mitogen-activated protein kinase kinase kinase SSK2): involved in, IEA
- SSK22 (mitogen-activated protein kinase kinase kinase SSK22): involved in, IEA

Further genes annotated to more specific terms (10):
STE7, BCK1, PKH3, MKK1, MKK2, SLT2, PKH2, SDP1, PKH1, STE11

GO term: stress-activated MAPK cascade
A MAPK cascade that starts with the activation of a stress-activated MAP kinase cascade.
Identifier: GO:0051403
Synonyms: stress-activated MAPK signaling pathway; stress-activated MAPK signalling pathway; stress-activated MAPKKK cascade; stress-activated MAPKKK signaling pathway; stress-activated MAPKKK signalling pathway
Parent terms: is a MAPK cascade; is a stress-activated protein kinase signaling cascade
Child terms with annotated genes: cell integrity MAPK cascade (10)
